Gene set: regulation of mitochondrial fission (GO:0090140)
Species: Drosophila melanogaster
Database: FlyEnrichr library GO Biological Process GeneRIF Predicted zscore
Set type: genes predicted for the term from their co-expression with genes already linked to it

Genes (66):
- Actbeta (Activin-beta)
- alphaSnap (alpha Soluble NSF attachment protein)
- amx (almondex)
- anchor (anchor)
- Aplip1 (APPL-interacting protein 1)
- Arp10 (Actin-related protein 10)
- ATPsynF (ATP synthase, subunit F)
- b (black)
- Ccdc56 (Coiled-coil domain containing 56)
- CG5961 (uncharacterized protein)
- comt (comatose)
- Cyp6u1 (Cytochrome P450 6u1)
- DENR (Density regulated protein)
- Diap2 (Death-associated inhibitor of apoptosis 2)
- dj-1beta (dj-1beta)
- Drep4 (DNA fragmentation factor-related protein 4)
- Efr (ER GDP-fucose transporter)
- ema (endosomal maturation defective)
- Eno (Enolase)
- fh (frataxin)
- GABPI (beta4GalNAcTB pilot)
- Gk1 (Glycerol kinase 1)
- Gpdh1 (Glycerol-3-phosphate dehydrogenase 1)
- grau (grauzone)
- gzl (godzilla E3 ubiquitin protein ligase)
- hook (hook)
- Irk2 (Inwardly rectifying potassium channel 2)
- IscU (Iron-sulfur cluster assembly enzyme)
- jet (jetlag)
- Klp64D (Kinesin-like protein at 64D)
- List (Lithium-inducible SLC6 transporter)
- mAcon1 (Mitochondrial aconitase 1)
- Neto (Neuropilin and tolloid-like)
- nSyb (neuronal Synaptobrevin)
- parvin (parvin)
- Pcmt (Protein-L-isoaspartate (D-aspartate) O-methyltransferase)
- pHCl-1 (pH-sensitive chloride channel 1)
- Pmi (Pmi)
- porin (porin)
- Prx3 (Peroxiredoxin 3)
- Rab2 (Rab2)
- Rab4 (Rab4)
- RabX4 (RabX4)
- RFeSP (Rieske iron-sulfur protein)
- Rheb (Ras homolog enriched in brain)
- Rim2 (Replication in mitochondria 2)
- Rop (Ras opposite)
- Scsalpha1 (Succinyl-coenzyme A synthetase alpha subunit 1)
- SdhB (Succinate dehydrogenase, subunit B (iron-sulfur))
- Shal (Shaker cognate l)
- shi (shibire)
- Sirt4 (Sirtuin 4)
- slgA (sluggish A)
- Sod1 (Superoxide dismutase 1)
- Sod2 (Superoxide dismutase 2 (Mn))
- SPR (Sex peptide receptor)
- stmA (stambha A)
- sun (stunted)
- Suv3 (Suv3 helicase)
- Syt4 (Synaptotagmin 4)
- Uba3 (Ubiquitin-like activating enzyme 3)
- unc-104 (uncoordinated-104)
- Vha100-1 (Vacuolar H[+] ATPase 100kD subunit 1)
- Vha13 (Vacuolar H[+] ATPase 13kD subunit)
- Vhl (von Hippel-Lindau)
- wkd (whacked)
